# Tyrphostin AG 34

Organism: Homo sapiens
Source: Probes & Drugs

Targets (22):
- ALDH1A1 (aldehyde dehydrogenase 1 family member A1): biochemical pActivity 4.5
- ALOX15 (arachidonate 15-lipoxygenase): biochemical pActivity 4.5
- BLM (BLM RecQ like helicase): biochemical pActivity 4.6
- CHRM1 (cholinergic receptor muscarinic 1): biochemical pActivity 4.75
- CYP1A2 (cytochrome P450 family 1 subfamily A member 2): biochemical pActivity 4.9
- CYP2C9 (cytochrome P450 family 2 subfamily C member 9): biochemical pActivity 5.6
- CYP3A4 (cytochrome P450 family 3 subfamily A member 4): biochemical pActivity 5.0
- EGFR (epidermal growth factor receptor): biochemical pActivity 5.44
- FBXO3 (F-box protein 3): biochemical pActivity 4.35
- GMNN (geminin DNA replication inhibitor): biochemical pActivity 4.7
- HIF1A (hypoxia inducible factor 1 subunit alpha): biochemical pActivity 5.2
- HPGD (15-hydroxyprostaglandin dehydrogenase): biochemical pActivity 4.5
- HSD17B10 (hydroxysteroid 17-beta dehydrogenase 10): biochemical pActivity 4.55
- KDM4E (lysine demethylase 4E): biochemical pActivity 4.95
- KMT2A (lysine methyltransferase 2A): biochemical pActivity 4.95
- LMNA (lamin A/C): biochemical pActivity 4.45
- MAPT (microtubule associated protein tau): biochemical pActivity 4.8
- MEN1 (menin 1): biochemical pActivity 4.95
- NFKB1 (nuclear factor kappa B subunit 1): biochemical pActivity 5.5
- PMP22 (peripheral myelin protein 22): biochemical pActivity 4.37
- SMN1 (survival of motor neuron 1, telomeric): biochemical pActivity 4.9
- USP2 (ubiquitin specific peptidase 2): biochemical pActivity 4.8
